TRPC3 (Homo sapiens): relations recorded in curated interaction databases

TRPC3 interacts with AGRN (BioGRID) [PMID 29872149]; CALM1 (HPRD) [PMID 15104175]; CALM2 (HPRD) [PMID 15104175]; CALM3 (HPRD) [PMID 15104175]; CYBB (BioGRID) [PMID 36613540]; DDX39A (BioGRID) [PMID 32393512]; FKBP1A (BioGRID/HPRD) [PMID 15199065]; GNA11 (HPRD) [PMID 15623527]; ITPR1 (BioGRID/HPRD) [PMID 9853757, 14505576]; ITPR3 (IntAct/BioGRID/HPRD) [PMID 10611319, 11290752, 15623527]; MX1 (BIND/IntAct/HPRD) [PMID 15757897]; NAPA (BIND/HPRD) [PMID 15327778]; ORAI1 (IntAct/DIP/HPRD) [PMID 17360584]; ORAI2 (IntAct/DIP) [PMID 17360584]; ORAI3 (IntAct/DIP) [PMID 17360584]; PDLIM7 (BioGRID) [PMID 33961781]; PLCB1 (HPRD) [PMID 15623527]; PLCB2 (HPRD) [PMID 15623527]; PLCB3 (HPRD) [PMID 15623527]; PLCG1 (BIND/HPRD) [PMID 15744307]; PRKCA (HPRD) [PMID 9853757]; PRKG1 (HPRD) [PMID 14983059]; PRKN (BioGRID) [PMID 35256949]; RNF181 (BioGRID) [PMID 33961781]; SEC24A (BioGRID) [PMID 33961781].
TRPC3 interacts with SEC24B (BioGRID) [PMID 33961781]; SELENOO (BioGRID) [PMID 33961781]; SLC8A1 (HPRD) [PMID 14736881]; STX3 (HPRD) [PMID 15623527]; TRPC1 (BioGRID/HPRD) [PMID 9215637, 10199829, 12857742]; TRPC4 (BioGRID/HPRD) [PMID 12857742]; TRPC5 (BioGRID/HPRD) [PMID 12857742]; TRPC6 (BioGRID/HPRD) [PMID 12032305, 12377790, 12857742, 15623527]; TRPC7 (BioGRID) [PMID 12032305, 33961781]; TRPM2 (HPRD) [PMID 12377790]; USP33 (BioGRID) [PMID 33961781]; VAMP2 (BIND/HPRD) [PMID 15327778].
TRPC3 is in a complex with TRPC1 (CORUM) [PMID 15972814]; TRPC4 (CORUM) [PMID 16537542]; TRPC7 (CORUM) [PMID 15972814].